# salivary gland adenoid cystic carcinoma

Organism: Homo sapiens
Source: Harmonizome dataset DISEASES Text-mining Gene-Disease Association Evidence Scores
Set type: disease
Association: gene-disease associations from automated text-mining of biomedical literature
Measurement: association by text-mining

A salivary gland carcinoma that is characterized by a distinctive pattern in which abnormal nests or cords of epithelial cells surround and/or infiltrate ducts or glandular structures within the affected organ. These structures are typically filled with a mucous-like material or contain abnormal fibrous membranes. (Human Disease Ontology, DOID_4866)

Genes (232):
CYLD, NFIB, ACCS, MYB, TP53, TDRD12, KRT14, SGTA, MAML2, ERBB2, PLAG1, CRTC1, CDH12, KRT7, CDH1, KRT5, PA2G4, NKX2-4, JTB, LBX2, SLIT3, AIG1, PYM1, PGR, SLC35D3,
GLIPR1L1, PARVG, MMP9, KRT8, PCNA, CCND1, KIT, MIB1, PHKG1, PNLIPRP1, TXNL4A, XYLT1, RUNX3, KCNIP4, EGFR, EPHX3, CDKN2A, CD44, RAB3IP, ROPN1, ID1, XRN2, LALBA, INSRR, FN1,
PIP, SOX4, KRT20, AMY1B, AMY1A, AMY1C, ENO2, TRIM2, CCN1, DYNLT3, FNDC1, CD6, EVX1, POU3F3, TWIST2, ESR1, BECN1, CLIC6, MMP2, SERPINB3, RNH1, SOBP, SYP, CD34, PLAGL1,
SELENOI, RASAL1, LIMA1, GPM6B, GBX2, PDPN, KITLG, GFAP, ERBB3, MKI67, ADA2, AACS, EN1, MT1H, LDLRAD4, GSTM5, IRX6, KRT15, EFNA1, CNTN6, LVRN, CSNK1E, LGALS3, BSG, PRKCI,
ADAM9, BEX1, BEX2, USP22, NOTCH2, NOTCH2NLA, IARS1, NOTCH1, MDM2, TUBE1, DOCK4, TBX4, DAPK1, MMP24, TP53AIP1, DOCK1, EREG, PTEN, PDGFRA, BIRC5, NKX2-1, MOCS2, NECTIN1, DNMT1, LYZ,
IRX3, SOX2, RASSF1, FOXL1, MYH11, HGS, PIK3CA, KLHL21, PCGF2, TFAP2C, KDR, NID1, GPC5, AKT1, REG4, TNC, BMI1, COPA, NR2F1, CTTN, MMP15, KLK14, ACACB, S1PR5, PROM1,
COL9A3, SPEN, ARID5B, PITX1, DKK2, BCL2, FLOT2, XAGE1B, PDZD11, NGF, PIR, SDC2, RBM15, TMPRSS4, POLB, TRAF2, LTF, FRMD6, BPIFA1, C1QBP, AQP1, HMGA2, ILK, EPHA2, SOX10,
ANKK1, CASP3, CTNNBIP1, CTNNB1, HES4, NRP2, NTRK3, MMP14, CTAG2, HRAS, B3GAT1, FZD7, DES, NOTCH4, GMNN, ITGB8, SRY, HBA2, PXN, MUC6, NR2F2, RAP1A, DCXR, EIF2AK3, KLK10,
NES, FGFR1, MUC1, SDCBP, SLC7A5, BCAN, ABCG2, MTOR, MIRLET7B, ITGB6, LPIN1, NADK, FLOT1, TERT, NME4, SUFU, NME3, ITGB7, NUMA1, NUTM1, XIAP, SNAI2, SPARC, FOXE1, PRDM2,
SAT1, AZGP1, MAGEA4, DCD, LOXL2, TG, HBA1
